hsa-miR-671-5p (part 1 of 2)
Homo sapiens, DIANA-TarBase v9

Targets supported by CLASH, HITS-CLIP (1):
CEP85

Targets supported by CLASH, HITS-CLIP, PAR-CLIP (1):
- LGALS3BP (galectin 3 binding protein)

Targets supported by CLASH, HITS-CLIP, PAR-CLIP, qCLASH (1):
- LDLR (low density lipoprotein receptor)

Targets supported by CLASH, PAR-CLIP, qCLASH (1):
SLC7A5

Targets supported by CLASH, qCLASH (1):
NDUFA3

Targets supported by Chimeric fragments (2):
- ZNF184 (zinc finger protein 184)
- VPS26A (VPS26 retromer complex component A)

Targets supported by Chimeric fragments, HITS-CLIP (1):
SPATA2

Targets supported by Chimeric fragments, HITS-CLIP, PAR-CLIP (4):
CCNT1, TAOK1, KHDC4, SLC7A1

Targets supported by Chimeric fragments, PAR-CLIP (1):
- AMMECR1L (AMMECR1 like)

Targets supported by HITS-CLIP (1333):
ABCC5, ABCF1, ABHD13, ABHD16A, ABHD3, ABI2, AC132217.2, ACE, ACLY, ACO2, ACOX3, ACSL6, ACTA1, ACTN1, ACTR5, ADAM23, ADAMTS10, ADAMTS19, ADAMTSL5, ADAR, ADCY1, ADCYAP1, ADD1, ADGRG1, ADGRL1,
AFF2, AGAP2, AGBL4, AGO3, AGPAT3, AGPS, AHNAK2, AIFM1, AIFM3, AJM1, AKAP1, AKIRIN2, AKR1B1, ALCAM, ALG13, ALG9, ALKBH7, ALS2, AMOT, AMOTL2, ANAPC11, ANAPC13, ANK2, ANK3, ANKRD11,
ANKRD27, ANKRD44, ANKRD46, ANKRD50, ANKS3, ANPEP, ANXA11, ANXA7, AP1B1, AP1G2, AP1M1, AP1S1, AP2B1, AP4E1, APAF1, APBB3, APLP2, APOO, APPBP2, APPL1, ARAF, ARAP1, ARCN1, ARFGEF2, ARFGEF3,
ARHGAP1, ARHGAP12, ARHGAP23, ARHGAP5, ARHGDIA, ARHGEF39, ARHGEF4, ARID4B, ARL5B, ARL8B, ARMC6, ARMC8, ARMCX3, ARPC4, ARRDC3, ASAP1, ASCC1, ASCC3, ATAD2B, ATF6B, ATG2B, ATG9A, ATM, ATP13A2, ATP2B4,
ATP2C1, ATP6AP1, ATP6V0D1, ATP6V1F, ATR, ATRNL1, ATRX, ATXN10, ATXN1L, ATXN7, ATXN7L3, ATXN7L3B, AUH, AXL, AZIN2, B3GNT2, B4GALT2, B4GALT3, B4GALT5, BACE1, BAIAP2, BAIAP3, BAK1, BARD1, BAZ2A,
BCCIP, BCKDK, BCL2L1, BCL9L, BDKRB2, BEND7, BIN1, BIRC2, BIRC6, BLTP3A, BLZF1, BMERB1, BMI1, BMP1, BRI3BP, BRICD5, BZW1, C14orf132, C1QTNF4, C22orf39, CAB39, CABIN1, CACNA1A, CACNA2D1, CACTIN,
CADM2, CALCOCO1, CALM1, CALM3, CAMK2B, CAMLG, CAND1, CANT1, CAPN2, CAPN3, CAPRIN2, CARHSP1, CASK, CBX2, CC2D1B, CCDC136, CCDC149, CCDC50, CCDC88A, CCN2, CCNB2, CCNF, CCNY, CCSER1, CD44,
CD9, CD93, CDAN1, CDC42BPA, CDC5L, CDCA7L, CDH11, CDK20, CDK5RAP1, CDKN2AIP, CDR2L, CDS1, CDT1, CEBPA, CELSR3, CEP104, CFDP1, CGREF1, CHCHD1, CHCHD5, CHD4, CHRM3, CHSY1, CIAO1, CIC,
CIT, CIZ1, CKB, CLASP2, CLCN5, CLCN7, CLINT1, CLOCK, CLSTN3, CMTM4, CMTR1, CNIH1, CNNM3, CNOT12, CNTFR, CNTN1, CNTNAP2, COG2, COG4, COG5, COL11A1, COL1A1, COL1A2, COL27A1, COL4A5,
COL5A1, COL6A3, COMT, CORO1A, CORO7-PAM16, CP, CPA1, CPA2, CPA4, CPD, CPEB2, CPSF3, CPT1B, CRTAP, CRTC2, CSF1, CSMD1, CSNK2A2, CSTF1, CSTF2, CTIF, CTNNBIP1, CTNND1, CTNND2, CTTN,
CTTNBP2, CXXC5, CYB5R1, CYBRD1, CYFIP1, CYFIP2, CYLD, CYP20A1, CYP26B1, CYRIA, CYRIB, DAAM1, DAG1, DCAF1, DCAF17, DCC, DCHS1, DCPH1, DCTN3, DDIT4, DDR1, DDX42, DENND4B, DENND5B, DENND6B,
DHRS7, DHX16, DHX37, DHX38, DHX9, DIP2B, DIP2C, DIS3, DIXDC1, DLC1, DLG1, DLG2, DMD, DMWD, DMXL1, DNAJA1, DNAJA2, DNAJA4, DNAJB2, DNAJB5, DNER, DNM1, DOCK9, DOLPP1, DOP1B,
DORIP1, DPY19L1, DR1, DRG1, DROSHA, DST, DSTN, DUSP2, DUSP3, DVL1, DYNC1H1, DYNC1LI2, DYNC2H1, E4F1, ECT2, EDEM3, EDNRB, EEA1, EEF1AKMT4, EEF1AKMT4-ECE2, EEFSEC, EFR3B, EGFR, EGLN2, EIF2AK3,
EIF3K, EIF4EBP2, EIF4G1, EIF5B, ELK3, ENC1, ENDOG, ENPP2, ENSG00000124593, ENSG00000141979, ENSG00000188223, ENSG00000198211, ENSG00000214265, ENSG00000249590, ENSG00000250264, ENSG00000255508, ENSG00000258064, ENSG00000258461, ENSG00000258529, ENSG00000258790, ENSG00000258830, ENSG00000259522, ENSG00000260342, ENSG00000261915, ENSG00000264813,
ENSG00000267261, ENSG00000269711, ENSG00000271741, ENSG00000272617, ENSG00000281938, ENSG00000282034, ENSG00000284431, ENSG00000284461, ENSG00000284946, ENSG00000284989, ENSG00000285708, ENSG00000285779, ENSG00000285942, ENSG00000289758, ENSG00000290315, EOMES, EP400, EPB41L4B, EPG5, EPHA10, EPHB6, EPHX1, EPS15, ERAL1, ERBB4,
ERBIN, ERGIC2, ERLIN2, ERO1A, ERP44, ESYT2, ETV5, EVI5, EXO5, EXOC4, EXOC8, EXOSC9, EXT1, EYA2, F3, FA2H, FAABTP, FAM110A, FAM117A, FAM120B, FAM13B, FAM174A, FAM20B, FAM219A, FAT3,
FBN2, FBXL20, FBXO30, FBXW7, FBXW8, FCHO1, FCHO2, FERMT1, FGF13, FGF7, FGFR4, FHIP2A, FHL1, FLCN, FLRT2, FMC1-LUC7L2, FMN2, FNBP4, FOCAD, FOXG1, FOXK1, FOXL2, FOXO1, FOXP4, FRY,
FRYL, FUBP1, FUT8, FUT9, FUZ, FZD2, FZD3, FZR1, GAB2, GABARAPL2, GABRA4, GABRB1, GABRB2, GABRE, GABRG3, GALNT17, GALNT7, GANC, GAP43, GAPDH, GAPVD1, GARRE1, GARS1, GAS2L1, GBA2,
GCAT, GDI1, GEMIN4, GGT7, GIT2, GLE1, GLG1, GLIPR1, GLUL, GMCL1, GMFB, GNA13, GNAO1, GNB2, GNPAT, GNPTAB, GOLPH3, GOLPH3L, GORASP2, GPAA1, GPAT4, GPCPD1, GPN1, GPR137B, GPR17,
GPR21, GPT2, GRAMD1A, GRAMD1B, GREB1, GRIA1, GSK3B, GSPT1, GTF2B, GTF3C3, GTF3C4, GUF1, GYS1, H1-0, H2BC10, H2BC11, H2BC21, H2BC3, H2BC5, H3C2, H6PD, HADHB, HAPLN4, HAPSTR1, HDLBP,
HECA, HEPH, HERC2, HERC4, HERC5, HEXA, HIPK3, HIVEP3, HK2, HLA-A, HLA-C, HLA-DRB1, HM13, HNRNPA2B1, HNRNPDL, HNRNPH1, HOXC8, HP1BP3, HPS1, HPS5, HSDL1, HSPA14, HSPBP1, HSPG2, HTD2,
HTR1F, HTRA1, HUWE1, IARS2, IBTK, ICE1, IER5, IER5L, IFIT1, IFT140, IFT70B, IGSF9B, IL33, ILRUN, INO80B-WBP1, INPP4B, INPP5A, INPP5F, INS-IGF2, IP6K1, IPO5, IQCJ-SCHIP1, IRAK1, IREB2, IRX3,
ISOC1, ITCH, ITGA5, ITGA6, ITPR1, ITPR3, ITSN2, JAK1, KALRN, KANSL1, KAT2A, KAT5, KCNJ10, KCNJ12, KCNJ4, KCNJ9, KCNK15, KCTD3, KDM2B, KDM3B, KDM5B, KIAA0586, KIAA1755, KIF1A, KIF3C,
KIF5A, KLF5, KLF6, KLF9, KLHL24, KMT2E, KNSTRN, KPNA3, KRT8, KYAT1, L1CAM, LAMA5, LAMB1, LAMB2, LAMB3, LANCL1, LAP3, LARP7, LAS1L, LCP1, LDB2, LEPR, LGALSL, LIG4, LIPE,
LLGL2, LMF2, LMLN, LMO7, LONRF2, LOXL2, LOXL3, LPCAT4, LPGAT1, LPXN, LRBA, LRCH4, LRP5, LRP8, LRRC14, LRRC27, LRRC45, LRRC57, LRRC7, LRRN1, LRRN2, LTBP1, LTBP3, LUZP1, LYN,
LYPD3, LYSET, MACF1, MACROH2A1, MAFB, MAGI1, MAL, MAMSTR, MAN2A2, MANEAL, MAOA, MAP1A, MAP2, MAP3K21, MAP3K3, MAP3K5, MAP3K8, MAP3K9, MAP4K4, MAPK3, MAPRE2, MARCHF6, MARF1, MARK3, MARS2,
MATR3, MB21D2, MBLAC2, MBP, MCF2L2, MCFD2, MCM10, MCM3AP, MCM6, MCMBP, MCOLN3, MDN1, MED13L, MED14, MED18, MED23, MEF2C, MEGF6, METTL16, MGAT5B, MGLL, MICAL3, MIEF1, MIMS1, MINAR1,
MINK1, MIX23, MMP14, MMP16, MMP2, MMS19, MOGS, MON1B, MORC3, MOSMO, MPHOSPH9, MPZL1, MRPL2, MRPL47, MRPS11, MRPS27, MRTFA, MRTFB, MSANTD7, MSH5, MSH5-SAPCD1, MSMO1, MSTO1, MTCL2, MTHFD1L,
MTHFS, MTLN, MTMR14, MTMR2, MTOR, MTX3, MYC, MYCBP2, MYH10, MYH14, MYH9, MYO10, MYO15B, MYO18A, MYO5C, MYO9A, MYOF, NABP1, NALCN, NARF, NATD1, NAV1, NBEA, NBPF8, NCALD,
NCAM2, NCAPG2, NCKAP1, NCKIPSD, NCOA6, NCOR1, NDC1, NDRG3, NDRG4, NECAB3, NEFM, NELFB, NFASC, NFIX, NFKBIL1, NHP2, NHSL3, NIPA1, NLK, NMB, NME1, NMNAT2, NOL3, NOLC1, NOP53,
NOTCH1, NOTCH2, NOTCH3, NOTCH4, NPEPPS, NQO1, NR1D2, NR2C1, NR2C2, NR2F2, NRP2, NRXN1, NSMF, NT5C3B, NT5DC2, NTM, NTRK2, NTRK3, NUDT3, NUDT4B, NUMA1, NUP160, NUP205, NUP214, NUP43,
NUP93, NUP98, NUTF2, OAZ2, OCRL, OGDH, OPTN, ORC3, OSBP, OSBPL8, OSMR, OTX1, OVCA2, P4HA1, P4HTM, PACC1, PADI2, PALM3, PALS2, PAM, PAM16, PAN2, PANK2, PAPOLA, PAQR6,
PARD3, PARP14, PBRM1, PBXIP1, PCDH17, PCDH7, PCDHGA1, PCDHGA10, PCDHGA11, PCDHGA12, PCDHGA2, PCDHGA3, PCDHGA4, PCDHGA5, PCDHGA6, PCDHGA7, PCDHGA8, PCDHGA9, PCDHGB1, PCDHGB2, PCDHGB3, PCDHGB4, PCDHGB5, PCDHGB6, PCDHGB7,
PCDHGC3, PCDHGC4, PCDHGC5, PCED1A, PCM1, PCNA, PCNX3, PCSK2, PCYOX1, PCYOX1L, PCYT1B, PDCD11, PDE12, PDGFC, PDPR, PEA15, PEAK1, PELP1, PEPD, PEX5, PFDN5, PFKM, PGD, PGRMC2, PHC2,
PHF1, PHF20, PHF21A, PHF24, PHF6, PHLDB2, PHYHIPL, PI4KA, PIAS1, PIGO, PIGS, PIGU, PIK3CB, PIK3R1, PIKFYVE, PIM3, PIRT, PITHD1, PITPNA, PITPNM2, PKIA, PKP1, PLEKHA1, PLEKHM1, PLK2,
PLP1, PLPPR1, PLPPR3, PLPPR5, PLXNA1, PLXNA2, PNISR, PNN, PNPLA2, PNPT1, PNRC1, POLR3B, POLRMT, POP7, PPARD, PPM1E, PPM1H, PPP1R12A, PPP1R15A, PPP1R8, PPP1R9A, PPP2R3A, PPP2R5A, PPP2R5D, PPP3CA,
PPP4C, PPP6R1, PRDM2, PRDM4, PREX1, PRKAA1, PRKAR2B, PRKCA, PROSER1, PRPS1, PRPSAP2, PRR16, PRR36, PRRC2A, PRRC2B, PRRX1, PRSS1, PRUNE2, PSEN1, PSMA6, PSMB4, PSMD13, PTEN, PTPN13, PTPN23,
PTPN4, PTPRD, PTPRG, PTPRK, PTPRZ1, PURA, PYGM, PYGO2, QRICH1, QSOX1, QTMAN, R3HDM4, RAB30, RAB3IP, RAB4B-EGLN2, RAB5B, RAB5C, RABGAP1L, RAD51, RAI14, RAP1GAP, RAP1GDS1, RAP2B, RAPGEF1, RAPGEF2,
RAPGEFL1, RARA, RARS1, RASA2, RASAL2, RASGRF1, RASGRF2, RASL10B, RBBP4, RBBP7, RBFOX2, RBM12, RBM14-RBM4, RBM28, RBMS3, RC3H1, RCC2, RCHY1, RETREG1, RETREG3, RETSAT, RFT1, RFTN1, RGS10, RHOBTB2,
RHOG, RIMS2, RMDN3, RMI1, RNASEH2A, RNASEK, RNF150, RNF167, RNF180, RNF208, RNF214, RNF40, RNF44, RNPC3, RNPEP, RO60, RORB, RP2, RPAP2, RPL32, RPN2, RPP14, RPS23, RPS29, RPS6KA3,
RRAS2, RRM2B, RTTN, RXFP1, RYR2, S100A4, SALL1, SALL2, SAMD4A, SART3, SC5D, SCAMP4, SCARA3, SCHIP1, SCMH1, SCML2, SCN1A, SCN3A, SCN8A, SCRN1, SCRN3, SEC14L1, SEC14L2, SEC23IP, SEC24D,
SEC61A1, SELENOI, SEMA3B, SEMA3C, SEMA4F, SEMA6C, SERPINB6, SERTAD1, SETDB1, SETX, SEZ6, SEZ6L, SFMBT2, SFRP1, SFXN3, SGK1, SGSM3, SH3GL1, SH3GL3, SH3RF1, SHANK3, SHARPIN, SHC1, SHISAL1, SHROOM1,
SIAH1, SIDT2, SIK3, SIN3B, SIPA1L1, SIRT2, SKIC2, SLAIN2, SLC20A1, SLC23A2, SLC24A2, SLC24A3, SLC25A13, SLC25A15, SLC25A39, SLC25A4, SLC26A2, SLC29A1, SLC2A13, SLC30A5, SLC33A1, SLC35A5, SLC35E1, SLC38A12, SLC38A2,
SLC39A1, SLC39A9, SLC49A4, SLC4A4, SLC4A7, SLC6A17, SLCO4C1, SLIT2, SLMAP, SLX4IP, SMAD6, SMAD7, SMAP1, SMURF2, SNAP91, SNED1, SNRNP200, SNRPN, SNX12, SNX13, SNX14, SNX5, SOCS4, SORT1, SOS2,
SPAG4, SPECC1L-ADORA2A, SPOCK1, SPOUT1, SPRED1, SPRY1, SPRYD3, SPTAN1, SPTB, SPTBN1, SPTBN2, SQLE, SQSTM1, SRCIN1, SREBF2, SRF, SRGAP1, SRGAP2, SRRM4, SRSF11, SRSF4, SRSF8, SSR2, SSR4, ST20-MTHFS,
ST8SIA2, ST8SIA5, STARD13, STAT3, STAU2, STIL, STING1, STK36, STMN3, STX3, STXBP3, SUCLG1, SUGP2, SUGT1, SULF2, SUN3, SUPT6H, SURF4, SUSD6, SUV39H1, SUZ12, SYT1, SYT14, SYT2, SZT2,
TAF1, TAF4, TANC2, TAP2, TBC1D17, TBCB, TBCK, TCF4, TDRD1, TDRKH, TEFM, TELO2, TENM2, TENT2, TENT4B, TFG, TGFB2, TGFBR2, TGOLN2, THAP12, THNSL1, THSD4, THSD8, TIMM50, TIMM8A,
TIMP1, TK1, TLN1, TM2D3, TM7SF2, TM9SF1, TMC6, TMED7, TMEM120A, TMEM131L, TMEM164, TMEM176B, TMEM33, TMEM41B, TMEM50B, TMEM9, TMPRSS13, TMUB2, TMX2, TMX2-CTNND1, TNFRSF19, TNPO3, TOB2, TOE1, TOGARAM1,
TOMM20, TOMM6, TP53INP2, TPI1, TPR, TPT1, TPTEP2-CSNK1E, TRAF3IP2, TRAF7, TRAK1, TRAK2, TRANK1, TRAPPC10, TRAPPC5, TRERF1, TRIM35, TRIM5, TRIP12, TROAP, TRPT1, TRRAP, TSC2, TSLIG3B, TSPAN1, TSPAN11,
TSPYL2, TST, TTBK1, TTC7B, TTC8, TUBB4A, TUBGCP6, TUG1, TULP4, TUT1, TYMS, UAP1L1, UBAP2, UBE2R2, UBE2Z, UBL7, UBN2, UBQLN4, UBR4, UBR5, UBXN7, UGGT2, UNC13D, UPF1, UPF2,
UPRT, USP19, USP32, USP34, USP38, USP42, USP45, USP49, USP9X, UTP11, UTP23, UTP6, VAC14, VAMP2, VANGL1, VARS1, VASH1, VGF, VMA21, VPS13D, VPS16, VPS28, VPS29, VPS33B, VPS37A,
VWA1, VWA8, WASHC4, WBP1, WDFY3, WDR26, WDR36, WDR47, WNT10B, WNT3, XKR4, XPNPEP3, XRCC1, XXYLT1, XYLB, YAP1, YLPM1, YPEL2, YWHAZ, ZBTB18, ZBTB26, ZBTB40, ZBTB9, ZC3H7A, ZC3HAV1,
ZC3HAV1L, ZDHHC16, ZFHX4, ZFR, ZFTA, ZFYVE1, ZFYVE21, ZFYVE28, ZHX2, ZMAT2, ZMIZ1, ZMYM1, ZMYM3, ZMYM6, ZNF124, ZNF189, ZNF319, ZNF385D, ZNF445, ZNF462, ZNF503, ZNF527, ZNF532, ZNF536, ZNF629,
ZNF687, ZNF71, ZNF711, ZNRF1, ZNRF2, ZSCAN29, ZSWIM8, ZZZ3

Targets supported by HITS-CLIP, Microarrays (11):
CACUL1, ELAVL2, MPC1, MYADM, SFMBT1, OLR1, ADAMTS1, TTYH3, SPATS2L, EGR3, WDHD1

Targets supported by HITS-CLIP, Microarrays, PAR-CLIP (7):
- UHMK1 (U2AF homology motif kinase 1)
- YTHDF2 (YTH N6-methyladenosine RNA binding protein F2)
- IFFO2 (intermediate filament family orphan 2)
- HIPK1 (homeodomain interacting protein kinase 1)
- DUSP1 (dual specificity phosphatase 1)
- H2BC13 (H2B clustered histone 13)
- PIM1 (Pim-1 proto-oncogene, serine/threonine kinase)

Targets supported by HITS-CLIP, PAR-CLIP (426):
AAK1, ABCA2, ABCG1, ABHD14B, ABHD2, ABL2, ACTB, ACTG1, ACTR2, ADIPOR1, ADIPOR2, ADSL, AGO2, AKT1S1, ANGEL1, ANKIB1, ANKRD17, ANKRD52, ANXA6, APRT, ARF3, ARHGAP39, ARID1A, ARID2, ARID5B,
ARL6IP1, ARPC1A, ASH1L, ATL3, ATMIN, ATP11B, ATP1A1, ATP6V1A, ATP6V1C1, ATP9A, AUP1, BAG6, BAZ1B, BCL2L13, BCL9, BCORL1, BICRAL, BLVRA, BMPR2, BRD2, BRPF3, BUB1, C11orf24, C6orf136, CANX,
CAPZA1, CBX4, CCDC6, CCNDBP1, CDC73, CDKN2C, CDV3, CELF1, CENPI, CERS6, CHAC1, CHCHD2, CHD3, CHD9, CHERP, CKAP5, CLPTM1, CMTM7, CNOT1, CNOT4, CNOT8, CNOT9, CORO1C, COX6B1, CREBRF,
CSDE1, CSNK1D, CSNK1E, CSTF2T, CTNNB1, CTSA, DDB1, DDIT3, DDX24, DDX39B, DDX56, DGCR2, DHCR24, DHX15, DICER1, DIDO1, DMXL2, DNAJB1, DSG2, DYNLT1, DYRK1A, DYRK2, E2F5, ECPAS, EDIL3,
EEF2, EGR1, EIF2A, EIF4G3, ELAVL1, ELF1, ELK4, ENSG00000254692, ETV3, EVC, FAM120A, FAM135A, FAM8A1, FAM91A1, FAT1, FBRS, FBXW2, FN1, FOXP1, FOXP2, FTL, FURIN, G3BP1, GALNT10, GATA3,
GBF1, GDAP2, GGA1, GLO1, GLUD2, GNAI2, GNB1, GNPNAT1, GPN2, GPR107, GPR27, GPR45, GPS2, GTF3C2, H2BC4, H2BC8, HDAC1, HIRA, HMGA1, HNRNPA3, HNRNPUL1, HYAL2, ID1, IGF1R, IGF2,
IGFBP4, IKZF5, INPP4A, IPO7, IPO9, IRS2, ITGB8, ITPKC, JADE1, JARID2, JPT2, KAT6B, KBTBD2, KCMF1, KCTD12, KCTD15, KDM3A, KDM4A, KDM6B, KIF5C, KLF3, KMT2C, KMT2D, KMT5B, KRAS,
LAMTOR3, LARP1, LATS1, LCOR, LDLRAD4, LEMD3, LIN9, LMNB2, LRRC8B, LUC7L2, LURAP1L, LYPLA2, MAML3, MAP1B, MAPKAP1, MARCHF5, MAT2A, MAVS, MAZ, MDK, MDM2, MDM4, MED26, MFN2, MFSD8,
MGA, MIDEAS, MIS12, MMS22L, MOV10, MTCL1, MTDH, MTF1, MTMR4, MYO1B, NACC1, NACC2, NBEAL1, NCDN, NCOA1, NCOA3, NDC80, NDFIP1, NDFIP2, NDST1, NEDD8, NFAT5, NFIA, NFYB, NIBAN2,
NOD1, NOL4L, NOL6, NR1H2, NR2F6, NRAS, NSD1, NUCKS1, NUP133, NUP153, NUP62, OAZ1, OGA, ONECUT2, OSBPL1A, OTUD7B, PABPN1, PAFAH1B1, PAK4, PAK5, PALM2AKAP2, PCBP1, PCBP2, PDS5B, PES1,
PEX13, PHC3, PHF14, PHF3, PI4KB, PIK3C2B, PLAGL2, PLEC, PLOD2, PLPP5, PNP, PODXL2, POGZ, POLE3, POLG, POLR3D, POU2F1, PPP1R10, PPP3R1, PPP4R3A, PPWD1, PRKCE, PROSER3, PRPF40A, PRR12,
PRRC1, PRRC2C, PSENEN, PSMB5, PSMD1, PSMF1, PTDSS1, PTPRJ, PUM2, PURB, PXDN, QSER1, R3HDM2, RAB12, RABGAP1, RABGEF1, RAF1, RALGAPB, RAPH1, RBM14, RBM15B, RBSN, RC3H2, RECQL5, REEP3,
RELA, RIC1, RIF1, RIMKLA, RLIM, RNF113A, RNF145, RNF213, RNF41, RORA, RREB1, RRM1, RRM2, SAMD4B, SATB1, SBNO1, SEC16A, SEC24C, SEC31A, SEC61B, SEH1L, SERF2, SERINC3, SETD5, SFT2D2,
SH2B3, SHOC2, SIX4, SLC15A4, SLC16A3, SLC16A6, SLC25A17, SLC2A1, SLC30A6, SLC35A2, SLC35F6, SLC38A1, SLC5A3, SLC6A9, SLC71A2, SLC7A6, SMAD2, SMARCA2, SMC1A, SMCR8, SMG7, SMIM15, SMPD4, SNX27, SNX3,
SOAT1, SORBS1, SORL1, SOX4, SPECC1L, SPEN, SRCAP, SREBF1, SRRM2, STC2, SYNRG, SYPL1, TAF5L, TBCC, TEAD1, TENT4A, TFE3, TLCD4, TM9SF4, TMED10, TMED3, TMED8, TMEM205, TMX3, TNFAIP3,
TNKS, TNPO2, TNRC6B, TOMM5, TP53INP1, TRAF4, TRAPPC1, TRIB1, TRIM25, TRIM66, TRIO, TRPS1, TSKU, TSLIG2, TXLNA, UBA1, UBAP2L, UBE2C, UBE3C, UBE4B, UBP1, USP14, VAMP3, VCPIP1, VIPAS39,
VPS13C, WDR6, WDR76, WIZ, WSB2, XBP1, XPO1, XPO6, XPR1, YME1L1, YY1AP1, ZBED6, ZBTB20, ZBTB34, ZBTB4, ZCCHC2, ZEB2, ZFHX3, ZFP36L2, ZHX1, ZMAT3, ZNF106, ZNF264, ZNF438, ZNF516,
ZNF652

Targets supported by HITS-CLIP, PAR-CLIP, qCLASH (25):
- ATXN2L (ataxin 2 like)
- CLTC (clathrin heavy chain)
- COASY (Coenzyme A synthase)
- CREB3L2 (cAMP responsive element binding protein 3 like 2)
- E2F3 (E2F transcription factor 3)
- ERP29 (endoplasmic reticulum protein 29)
- KHSRP (KH-type splicing regulatory protein)
- KMT2A (lysine methyltransferase 2A)
- MED13 (mediator complex subunit 13)
- MKNK2 (MAPK interacting serine/threonine kinase 2)
- MT-CO3 (mitochondrially encoded cytochrome c oxidase III)
- PPP1R18 (protein phosphatase 1 regulatory subunit 18)
